Relations of Saccharomyces cerevisiae UGP1 in curated interaction databases, through Pathway Commons

UGP1 interacts with AFG3 (IntAct) [PMID 11805837]; ATG12 (IntAct) [PMID 11805837]; ATG5 (IntAct) [PMID 11805837]; CCT8 (IntAct) [PMID 19536198]; COQ9 (BioGRID) [PMID 28539364]; MOB2 (IntAct) [PMID 11805837]; NAB2 (BioGRID) [PMID 19840948]; NOP14 (IntAct/BioGRID) [PMID 16554755]; NOP58 (IntAct/BioGRID) [PMID 16554755]; RAD54 (IntAct) [PMID 11805837]; RNR3 (IntAct) [PMID 11805837]; RPN1 (BioGRID) [PMID 18757749]; RPS5 (IntAct) [PMID 16429126]; SSA1 (IntAct/BioGRID) [PMID 16429126, 19536198, 23217712, 26217697].